Intrinsic apoptosis suppressors, FerrDb: gene and evidence
Organism: Homo sapiens

FGF2: GOBP: negative regulation of intrinsic apoptotic signaling pathway [FGF2 inhibits Intrinsic-apoptosis; go]
KDM1A: GOBP: negative regulation of intrinsic apoptotic signaling pathway [KDM1A inhibits Intrinsic-apoptosis; go]
SELENOS: GOBP: negative regulation of intrinsic apoptotic signaling pathway [SELENOS inhibits Intrinsic-apoptosis; go]
FIGNL1: GOBP: negative regulation of intrinsic apoptotic signaling pathway [FIGNL1 inhibits Intrinsic-apoptosis; go]
SRC: GOBP: negative regulation of intrinsic apoptotic signaling pathway [SRC inhibits Intrinsic-apoptosis; go]
MAP2K1: GOBP: negative regulation of intrinsic apoptotic signaling pathway [MAP2K1 inhibits Intrinsic-apoptosis; go]
TRAP1: GOBP: negative regulation of intrinsic apoptotic signaling pathway [TRAP1 inhibits Intrinsic-apoptosis; go]
URS000039ED8D_9606: GOBP: negative regulation of intrinsic apoptotic signaling pathway [URS000039ED8D_9606 inhibits Intrinsic-apoptosis; go]
URS00004C9052_9606: GOBP: negative regulation of intrinsic apoptotic signaling pathway [URS00004C9052_9606 inhibits Intrinsic-apoptosis; go]
MAPK7: GOBP: negative regulation of intrinsic apoptotic signaling pathway [MAPK7 inhibits Intrinsic-apoptosis; go]
TPT1: GOBP: negative regulation of intrinsic apoptotic signaling pathway [TPT1 inhibits Intrinsic-apoptosis; go]
CLU: GOBP: negative regulation of intrinsic apoptotic signaling pathway [CLU inhibits Intrinsic-apoptosis; go]
BAG5: GOBP: negative regulation of intrinsic apoptotic signaling pathway [BAG5 inhibits Intrinsic-apoptosis; go]
HIF1A: GOBP: negative regulation of intrinsic apoptotic signaling pathway [HIF1A inhibits Intrinsic-apoptosis; go]
PPIF: GOBP: negative regulation of intrinsic apoptotic signaling pathway [PPIF inhibits Intrinsic-apoptosis; go]
ENO1: GOBP: negative regulation of intrinsic apoptotic signaling pathway [ENO1 inhibits Intrinsic-apoptosis; go]
YBX3: GOBP: negative regulation of intrinsic apoptotic signaling pathway [YBX3 inhibits Intrinsic-apoptosis; go]
CCAR2: GOBP: negative regulation of intrinsic apoptotic signaling pathway [CCAR2 inhibits Intrinsic-apoptosis; go]
WNT1: GOBP: negative regulation of intrinsic apoptotic signaling pathway [WNT1 inhibits Intrinsic-apoptosis; go]
CD74: GOBP: negative regulation of intrinsic apoptotic signaling pathway [CD74 inhibits Intrinsic-apoptosis; go]
PTTG1IP: GOBP: negative regulation of intrinsic apoptotic signaling pathway [PTTG1IP inhibits Intrinsic-apoptosis; go]
URS00003768C5_9606: GOBP: negative regulation of intrinsic apoptotic signaling pathway [URS00003768C5_9606 inhibits Intrinsic-apoptosis; go]
RACK1: GOBP: negative regulation of intrinsic apoptotic signaling pathway [RACK1 inhibits Intrinsic-apoptosis; go]
DDX3X: GOBP: negative regulation of intrinsic apoptotic signaling pathway [DDX3X inhibits Intrinsic-apoptosis; go]
ARHGEF2: GOBP: negative regulation of intrinsic apoptotic signaling pathway [ARHGEF2 inhibits Intrinsic-apoptosis; go]
